Organism: Homo sapiens
Source: Harmonizome dataset GeneRIF Biological Term Annotations
Set type: biological term
Association: gene-biological term associations from literature-supported statements describing functions of genes
Measurement: association by literature curation

Genes (54):
ACAN, ACE, ALDOC, ALX4, ANP32A, APOE, APP, AQP4, ATP4A, BCL2, BDNF, C9orf72, CA2, CASR, CCN2, CHAT, CHRM2, CLCN2, COMT, CRYAB, DISC1, DMP1, DRD1, DRD3, ENO1,
ERCC1, EZR, GABRA1, GABRA2, GABRA3, GABRB3, GAPDH, GFAP, GRIN2B, GRN, HSPA8, HTR2A, ICAM1, MAPK1, MCM5, PARK7, PDX1, PGAM1, PINK1, RAB27B, SHH, SLC12A7, SLC6A3, STXBP1, TET1,
TG, TP53, TPH2, TPO

Gene set: parietal
